Organism: Mus musculus (genes given as human orthologs)
Source: Harmonizome dataset Allen Brain Atlas Adult Mouse Brain Tissue Gene Expression Profiles
Set type: tissue
Association: gene-tissue associations by differential expression of gene across tissues
Measurement: gene expression by in situ hybridization

High expression (1022):
MLANA, PTCD2, ARHGEF18, ZCWPW2, HSPB2, UBR1, ALKBH4, ORC5, SPR, EEFSEC, BCL2, MTRES1, OR11H6, SIAE, SPATA16, MRPL12, MVK, UGGT1, LGALS1, SMIM8, SARM1, INSC, PEX6, GOLIM4, POPDC3,
GHITM, C1QL4, KCTD15, SIGMAR1, PWWP3B, XKR6, PAPPA, TRIM42, HSD3B2, PELI3, ADIPOR1, BCL7B, TPD52L3, OR4C45, GPHN, PRAP1, EDF1, ARFGEF1, ASB13, HOXD9, MIEN1, POMT1, PAFAH1B1, GPT, RFK,
SAMD3, GSTM4, KRT25, PFDN1, EML4, STK32A, SLC45A3, GTF3C5, PPL, ECSIT, TNNI1, BTBD1, RTP1, SI, KDM3B, CALCB, TLCD2, SLC7A2, BFAR, PDGFD, ATP5PO, SOWAHD, C3orf38, REEP4, MTAP,
UGCG, NECTIN4, NUDT7, DPAGT1, SLC9A8, RARS1, HLA-A, VAV1, LRAT, MRPL16, EXO5, G6PC2, UBE2V1, PROSER1, FES, IRAK3, PRUNE2, MED20, TSKS, CYP2U1, CMAS, VTA1, MAP7, NOL12, COL14A1,
APOBEC2, LRRC58, CLTA, HIP1, MPND, HSCB, HSPB8, GET3, OSBPL6, LAP3, INTS2, EIF6, GTF2F2, CTSB, FAM89B, LAMTOR4, SBNO2, CHPF2, ITGA3, PRDX1, CISD2, ZFAND5, MRPS21, MT-ND3, DHRS11,
TMEM207, PACRG, LCP1, MRPS35, SLC18A3, CCDC77, B3GNT7, MED31, NGDN, CCDC198, EIF3A, DNAJC21, CCDC22, NSUN2, PGLYRP2, DIABLO, ITGA1, XKR9, SMURF1, KRT13, DNAJC15, OMA1, KHK, RND3, ANKRD49,
HABP4, GLRA4, CMTM3, AGMAT, ARHGAP35, LRRC14, FCHSD2, ARB2A, BSCL2, HMOX2, NUDT12, CASP14, SEC31A, NME6, UBQLN1, LSM3, SPSB2, SIAH3, PCDHGB5, OAS1, CAPN2, SSR2, IGF2BP3, METTL14, ENTPD7,
MECOM, NCOA7, FKBP11, UFD1, MNS1, ZNF511, RETREG1, PRELID3B, CCDC126, ATG9A, ICAM4, TREX2, PPP2R2B, UPK3BL1, SYT15, MYOF, DIAPH3, NCAPD2, LRP3, CCL21, NUAK1, NUTF2, ZNF2, NSUN3, DEPP1,
ESPL1, DUS1L, SACK1E, LOC100130301, LYSMD1, C1orf35, GPC2, FANCE, SEZ6L2, AKNA, MSANTD1, CLPB, FLNC, STOML2, RRP36, APLF, UCKL1, METAP1, FBXO31, PFN3, RNF181, QKI, PFKFB2, CBX3, ZNF296,
LUC7L, NCOA2, ADAT2, NDUFB4, DBP, RBM46, TASP1, LIFR, URB1, KIF5B, GLI3, DDRGK1, EPC2, AGPS, FLT3, GLO1, TFB1M, TRIM68, SSRP1, EVI2A, BCKDK, SLAIN1, NCK1, SLC25A12, APOBEC3B,
RPS6KB1, THOP1, CDV3, PLCE1, EXOSC3, SUGT1, PUS7L, TLR7, CST9L, DIS3, ENTPD3, SLC18A1, LCK, ZC2HC1A, MAP1B, NOP9, TM4SF4, IL18RAP, UBE2F, PMP22, N4BP2, SLC19A2, DDIT4L, CYB5R1, WDR76,
TREX1, PPA1, ENDOD1, M6PR, SPRTN, H1-3, MRPL39, CASKIN2, SGCA, ACBD5, DDIAS, VARS1, BLMH, GLB1L, NTMT1, FBXO2, STAMBPL1, S100B, P2RY2, BRIX1, BCHE, VIPAS39, PTGES3, SYNC, UTP6,
SNX8, AOC2, HUNK, LGALS8, SCYL1, ASPHD2, ACSS2, FZD9, ALKBH6, SLC27A4, ANKH, ARHGAP24, TCIM, MOGS, NT5DC2, HOXB9, TRMT5, RFC1, TOP1MT, RFTN2, NUP210L, DFFA, SLAMF7, TGM1, EID3,
C8orf33, P2RX5, KGD4, STYXL1, ISG15, CDCP2, IKBKB, ATP8B1, NRG4, ADAM9, UCP1, MMP11, PLAAT3, EIF2AK3, ICAM1, COL9A1, RTN4, TMEM242, NEFL, EIF1AD, EIF3B, SMG9, RAB7B, MAPK6, TMEM140,
UAP1, PI4K2A, SLC9A7, CSNK2B, TNFRSF21, SLC28A2, IL36A, TMEM184B, TMEM143, YWHAQ, ANO10, RABGEF1, TMEM170A, RWDD4, SART3, HMOX1, ATP1A2, SPACA7, SKA2, ASPNAT, SLC7A14, ADAM19, USP25, GRIN3B, FLYWCH1,
SVIP, ACSL6, TTN, NAA60, SNX20, CCR6, SPDYA, EIF2B4, NHP2, TAF6L, RET, RGS7, SAMD11, TOPBP1, OCM, TYW1, MS4A6A, SMPX, RARRES1, MMACHC, PIGZ, GBGT1, PNKP, ANAPC13, TIMM50,
TMEM150B, ENKD1, GBF1, HDDC2, EP400, AGPAT5, MANBAL, TRAF1, GTF2B, TMEM125, RCBTB2, CDX4, HFE, VAC14, NFASC, PWWP2B, HSD17B13, LAYN, PPP2R2A, NCS1, FAM199X, TRDN, DDA1, ZUP1, PDHB,
CEP290, CCT8L2, ARHGAP22, BCO1, ATOX1, PCYT1B, SLC51A, PDGFB, BEST2, MTA3, RNASEH2A, BLTP3A, HSPB1, LOC390937, CUEDC2, TRIP4, GABARAP, STRIP1, DLAT, SLBP, PNPLA2, KCNA1, FBXL4, MCAM, PRCP,
TATDN1, SURF6, BSG, ASCL2, PPP1R3G, SERINC3, PFN2, CWF19L2, USP33, TRIM2, OLFML2B, LETMD1, TMIGD1, SPMIP9, C3orf62, TTI2, MRPL45, STK38L, NRAP, SRSF10, MYO10, FASTKD1, ZNF764, APOE, GLUL,
GSTM3, VPS53, HSD17B2, FLT4, PLET1, NDUFAB1, RHBDF2, GSDMD, CYB5D1, SMS, RUFY1, BBLN, GSDME, PLAU, MRPS12, LCOR, SLC38A2, CTDSPL, NOL3, DMRT3, CD55, APBB1, SPTLC1, KLB, ZZZ3,
NEFH, TARS2, SKP1, MCM5, TAPBP, MTO1, ASTE1, TBC1D2, EMILIN2, FKBP3, KCNQ4, CCDC70, MRPS5, DNAJA1, RELB, ATG7, SHH, TMPRSS5, CMTM4, KCNQ2, HNMT, WNK1, RBCK1, CCRL2, FSTL1,
SLC9A1, GPR84, RAB13, UBE4B, PIK3C3, KLHL24, WDR5B, RAB3IL1, CYP51A1, PARP3, MAPRE1, GUCA1B, HTT, PRMT2IP, P2RX6, DCDC2, SYK, QDPR, PACS2, MFSD8, TMED1, PACSIN2, MZT2A, NUP42, WDR18,
SRPRA, CD151, TSLIG3C, IMPA1, ADRA2B, RETSAT, DNAJC18, TPGS1, ITGB7, KCNJ14, SPICE1, CD302, KATNIP, LMOD2, MFSD6L, PICALM, STMN3, LRRC26, SEC11C, ANKRD33, FGF18, ZFP90, MYL6, ACTR1A, MED23,
ADAMTSL5, NUP54, HNRNPH2, EI24, CAMKMT, NFKBIZ, CREB3L3, FBRS, RGS19, CEACAM1, MME, OAZ2, HTRA1, TK1, APOA4, TLX1, CNIH1, SMAD7, TWSG1, ZMAT5, BTK, VPS37C, ITPRIPL1, SPTLC3, TMEM219,
GLRX, CHCHD2, C19orf53, CA2, SLC4A2, PRXL2B, ADCY4, FERMT3, SYNCRIP, WNT8B, ATP1B3, ALLC, CDKN2D, IZUMO1, TRABD, ASIC5, RGS6, CRYGB, RWDD2B, COX10, RNF13, TXNL4A, BUD23, ABCA5, CMC2,
TMEM86B, TTK, TMEM14C, MEI1, ZNF605, CD4, DPYS, AP5Z1, CORO1C, ZNF24, POLRMT, STX8, RGL2, NFATC2, ADAMTS4, NTF4, TRAF3, MBD3L1, ARMCX1, KTI12, UFSP2, FLYWCH2, GOLT1A, ACTA2, CLDN18,
VCPKMT, COL4A2, CEP41, RCL1, EMC9, MELTF, WDR46, NXNL2, AFAP1, CCDC186, TSC22D4, FAM149B1, COQ7, RYK, XK, ZNHIT1, FBXW10, CCDC102A, CCS, ARMH3, NRBP1, TNFSF14, RAB2B, FRYL, MRPS18B,
MCRS1, MUC6, SIRT2, COPS7B, PEX14, TRAK1, ERBB2, PRKCI, CLEC4A, MIA2, ADGRG7, KRT7, FABP6, RPP30, IL33R, ATP6V1G1, RNF157, PIGH, ACE2, SCRN2, LMTK1, CDKAL1, CCR3, GYS1, RFC3,
SPATA46, NR1I3, IARS2, UNG, CBR1, TRAIP, ZC3HAV1L, LITAF, ACLY, ITGB4, ADH7, EHD4, DDIT4, DTD2, ARHGAP23, MAP3K13, GFAP, POLM, RASGRP4, PGF, RXRB, JUN, PSAPL1, TMEM160, ZC2HC1C,
SDF2, GCGR, ERICH1, PAFAH2, STIM1, AVPI1, RSRC1, MARF1, STAT1, CFAP298, SEC24C, NAA10, NAPRT, MYH4, PABPC4, TIMM10, NSMAF, PHOSPHO1, PSTPIP1, MS4A5, RHOG, KASH5, KLHL27, TM2D1, GNG3,
PNPLA3, SEC14L4, JAK1, LIMK2, TSFM, TPP2, EHMT2, NFKBIE, MRPL20, NAT1, MYDGF, MOSPD1, MYL6B, CMTM5, DCP2, ABCA7, LAMA3, TAP1, GPN3, DHX34, NDRG1, STK24, MEFV, AHCYL1, CAVIN2,
MCUB, BAMBI, ETV6, SNX27, DDHD1, SLC7A10, MSANTD3, P3H4, PAQR4, GLE1, NUBP1, PPIG, MAGEB1, CGNL1, SLCO4A1, OTOS, GJB5, RABEPK, SHISAL2B, GPX6, ACBD3, KCNE4, ZNF750, MRPS22, ASB9,
PHLDA2, UBIAD1, GFI1B, SOX10, MYLIP, SLC22A12, FAM171A2, RPL37, GPR108, NEK5, NEIL2, TSEN34, DHDH, ENTPD2, CREB3L1, GPR39, CCP110, CYP1A2, TMUB1, ACTB, KCTD10, APLNR, DNAAF5, SAP30L, RTN2,
YIF1B, TIRAP, PRSS23, PPFIA1, UBR7, UGT1A6, DET1, LGSN, USP14, KLHL15, BMP6, ADAMTSL3, EXOSC2, ITPR3, PAN3, CPLX4, DLX1, ITSN2, PROC, RPL12, RNF151, IGSF3, NAB2, CADPS, UPK1A,
MBP, RALGAPA2, EFCAB7, GSC, HCN1, TEFM, EFNA4, PPP2R5B, CHCT1, PSMD10, PIP4P1, COL13A1, KIF12, MLXIPL, FGF9, PIP5K1B, MTHFD2, LAPTM5, FRAT2, ADAMTS1, MYO1A, WWP1, NCAPH2, KIFC1, ABHD11,
ZMYM1, MAFG, NDUFB8, ARMH4, SAXO6, EIF4B, TEX261, DNAI7, LYPLA1, MAPRE3, HIBCH, NIPBL, RIN2, BCAS3, NDUFV3, RASSF9, OR7C2, TDRP, FBXO42, GARIN2, TTLL12, NMUR1, LSM2, NDC80, HOXC10,
SLC7A5, SURF2, LAMC3, ITSN1, TRAPPC3, EAF2, CIZ1, PSMG1, CRYGN, KLF7, EHD1, TMT1B, SERPINB1, APPBP2, TUBB4A, TUBA3E, ELMOD1, SLC26A6, HACD4, MGARP, BTN1A1, CRIPTO, PFDN2, ELOVL3, KRT26,
BHLHA9, LMO1, ZC3H11D, PEX5L, EPS15L1, MATN1, BAZ2A, ALDH1A2, NUDT9, TNK1, CFAP36, SLC5A7, CDK2AP1, MARCHF2, NHERF2, CELA1, GCNT1, AOAH, SNURF, TMEM147, RASSF2, PGR, PTDSS2, PGAP4, EPRS1,
ABO, GINS4, ELOC, LMAN2, FGFBP3, NDUFA12, IRGC, FSCN3, DOCK9, BRICD5, USP37, ADGRG2, MAGEA11, PAQR7, FABP5, BCL9L, PLBD1, RPA2, MRPL58, CSAD, TAS2R60, TIGD3, PRSS37, SAMD4A, SPTY2D1,
MFAP3L, POC5, BNIP3, FBXO32, TRAF3IP3, ZCCHC2, WNT10B, STAB1, VSIG10L, MRS2, HHAT, NLRP10, STMN4, CKM, FZD8, CXCL16, GPR137, BCKDHB, MUCL3, C5AR1, BBS7, CC2D1B, ZNF48, ISLR2, LMNTD2,
S100A16, COX15, CACNG5, OMG, LSG1, SCRT1, SHROOM1, PHOX2B, GSN, TMEM234, LACTB, DIPK1A, BLZF1, SYT3, VWA1, SYPL1, LCMT1, S100A10, SLC11A2, METRNL, TRADD, MAP1A

Low expression (571):
PCDHGA7, TNFAIP3, KPRP, LURAP1, MPPED2, RGS8, H2BW2, TSSC4, RBM15, GTPBP1, LINGO2, PNLIPRP2, SERPINA7, ZNF865, DCDC1, FXYD5, GARIN1B, ALPK3, SLC2A13, CRX, SLC25A38, SPATA32, STYXL2, VHL, SRSF2,
WFDC1, NR2C2, C8orf76, TRPC3, PEX2, RAB33A, HDAC4, AUTS2, RMDN3, SSTR1, GALNT16, TAF6, EFNB1, ZKSCAN5, TPM3, C11orf91, HOXA7, MYOD1, UBA2, SHMT2, RCVRN, SLCO2A1, RB1, ZSCAN26, DXO,
C6orf15, SSNA1, TOLLIP, SRSF9, TRIP6, CTSG, TMA7, ETV5, KLHL41, FAM124A, MTRF1L, SLC6A19, C7, GNAI2, UQCC4, ADAMTSL1, DRAP1, SEMA3G, SLC1A6, CLK4, SPG21, HENMT1, GPR20, ARL11, EIF5A,
KCNG3, TOB1, DAXX, TDP1, SAFB, NHLRC2, TMEM52, SNX33, BBX, OTOA, NLGN3, CXADR, MTCH1, EMX2, SLC7A1, ZMYM4, OPN3, SOX4, TNC, TMEM179B, FUCA1, MDM4, SAP130, NRARP, OR51I2,
KCTD12, C16orf96, GPR3, COG3, CLP1, RAI14, ARL6IP5, SENP2, ZMYND8, TCFL5, HYOU1, CES4A, PPP1R15B, ITCH, SERGEF, USP29, BTG1, CTNNA2, MEA1, CLPX, SH3KBP1, PCMTD2, ESR2, LAMP3, PPP1R11,
PPRC1, ERGIC1, ZFP36L1, LCA5, HYAL4, PDCD4, TFCP2L1, STUM, TET2, STK38, KCTD14, ZNF428, DDX5, RNF24, RFLNB, CNTNAP3, GANAB, ANKS1B, SH3RF1, ADARB2, CDC16, TMEM212, ARFGAP2, AK4, SGSM2,
SUPT5H, KRTAP15-1, CASD1, FAM229B, CTH, ATF5, TRPV1, MDGA1, GRIK1, SNAI1, SP2, ERO1B, OVCA2, FOXRED2, TMEM64, CPSF7, ASB11, BAIAP2, LAMP2, MDH1, CFAP44, NDST1, SMAGP, GRIA1, ZNF275,
GBP5, HIPK4, TRPC7, SNAP29, LAMB1, GRB7, PSME3IP1, GDPD2, COL25A1, SPRED2, VPS33A, PRSS57, DLG3, TYROBP, CBY1, LOC102288414, EPHA3, MMP24, CASP2, CHML, SLC25A44, RNF215, PCDHGA5, CEBPD, SNX4,
ARGLU1, RXRG, CDON, DRD1, NEURL2, MC3R, NKPD1, SSR4, VIT, NEDD8, NKTR, NPAS2, ZNF799, KHSRP, TTYH3, BTNL2, DCTN4, COQ9, RHBDL1, DENND1A, CIMIP6, HNRNPC, UTP14C, HECTD4, OTOF,
CUZD1, PRPF38B, CCER1, CAMKK2, ZFP41, OSGEP, PRF1, ACOX1, ARHGEF7, GLCE, KIF23, MIXL1, CDK14, SH2D7, VPS13B, KMT5B, SLC5A12, DRC1, AP3M2, OCLN, BRD2, STX5, ARHGEF17, GDF1, TFAP2D,
AGAP2, FBXL16, PRG2, VRK1, DNM1, RD3, TRIML1, CASP7, SLC52A2, RETREG2, CRMP1, ZNF668, IL1RAPL2, AJAP1, ANKRD60, GTF2F1, OSBPL11, CCDC90B, TCP11X2, BEX4, GCM2, TNRC6C, TM2D2, ITGB6, PHC1,
ARMC10, ASCC1, STX17, CNOT3, ANKRD34A, LRRC15, ZNF641, CDK5RAP3, SAR1A, YDJC, SYNGR3, GKN1, ATG2B, RBFOX2, DAPK1, ZNF76, GGNBP2, NCOA3, CSNK2A2, ACKR2, API5, TULP3, ZNF664, ZER1, FER,
CTDSP2, QSOX2, PTK2B, DDX31, FMN1, METTL13, GDA, GPX1, TNFAIP2, SETX, CHST11, SLX9, DDOST, DYRK2, CLCN1, XRRA1, ANKS3, GSX1, IYD, PSME2, PIM1, MCCC1, TJP1, UTP15, PRKX,
LEMD3, ABL2, CNEP1R1, SLC36A2, PTPN5, EDN1, MYO1B, CHAC1, PUM2, HPDL, SH2B1, RARG, SSH1, C5orf34, ALOX15, MOCOS, BTG4, SBF2, ASIC3, PCDHGA8, BUB3, TMEM201, CCBE1, CAND2, H2AZ2,
RDH10, CSTF2T, BAHCC1, YEATS4, THEMIS, CDH11, PRDM10, CLMN, SARAF, NOS3, BIRC6, ANKRD52, UBE2Z, KYNU, DPY19L3, XCL1, CAMK2B, CRHR2, KLHL3, SMURF2, BHLHE23, PCDHGA4, ZMYM3, ZNF717, TNRC6B,
WIZ, STOX2, CDC42SE2, FMNL3, GRIK5, IP6K1, GDPD5, NUP153, EFTUD2, KLF6, FOXF2, CHCHD3, FBXL5, LMBRD2, RGS12, RALGAPB, SLC15A1, AQP3, IFT38, OSR2, RPRM, TVP23B, NLGN2, WSB2, RGN,
DNAL4, PPIC, PNMA2, MAGEB18, QPCTL, IGSF8, SUPT16H, CDC42EP4, AHCTF1, SMARCC2, RNF114, CEBPE, YWHAE, CLNK, PEX11A, MMP16, TSPOAP1, KCNJ6, PPP1R1A, PLA2G4F, PBX2, CDIPT, ROS1, CTSF, C3orf18,
NR3C2, ALAS2, CHERP, SAP18, PRSS33, CSRNP3, UBALD2, PCDHGA10, LOC100129924, NGRN, CCND1, CCDC138, RTCB, PPIE, TOE1, STAG3, SLC9A2, MPP3, ATP6V0A2, CCNY, SP4, RAB3C, C12orf57, DEUP1, TMUB2,
RBBP4, APLP2, ZNF697, ZNF280B, SNX9, PDE5A, OR4N5, SAMD7, IBA57, PPP3CA, PWWP2A, ELP2, DESI2, BIRC2, BARHL2, RPGR, B3GALT2, PICK1, PNISR, NTM, SELPLG, USP7, FKRP, IL5, MTFP1,
UNC80, DDX3X, NT5M, PRKG1, ZNF445, RER1, BCL9, LCN6, FXR1, MYO15A, DMRTB1, ZNF597, SMC3, ZFP28, SYBU, KCNK10, EBF1, EFNA2, MRPL11, SNX15, RIC1, SPOUT1, ZNF142, C1orf162, PPP1R37,
ATXN7L1, GCC1, CATSPERG, LRRC8D, ARHGAP32, TSPEAR, SPNS3, MED17, YIPF3, DUS4L, KRIT1, ZBTB17, GABPA, HELZ, PHF3, SEC16A, SRCAP, NBEA, MRPL17, ZNF846, ATAD5, IL5RA, NHERF4, XRN2, CCL20,
SOCS2, RPP25L, SCIN, ACSL4, MAVS, CLIP2, TFAP2C, SPEN, KREMEN1, CRIM1, RGL3, R3HDM4, CAMK2A, FRMPD2, DCAF11, WNK2, SLC8A1, ZNF25, GK, APH1B, MBOAT2, ZRANB1, STARD7, GALNT15, ANKRD46,
TMEM237, SPHK2, LARGE1, ZNF616, ID2, GLDC, DNTT, FGF14, EXT2, WNT16, SUCO, FLRT3, AKAP8L, ERCC1, BEX1, FITM1, NLRC4, MTA1, C1QB, UBE2D1, SSMEM1

Set: lateral superior olive
